Disease: hereditary elliptocytosis
Species: Caenorhabditis elegans
Database: Alliance of Genome Resources disease annotations
Description: A hematopoietic system disease characterized by oval or elliptical red blood cells, slight or absent hemolysis with little or no anemia; splenomegaly is often present.
Identifier: DOID:2373
Synonyms: congenital elliptocytosis; hereditary elliptocytoses; hereditary ovalocytosis; ovalocytosis
Parent terms: is a congenital hemolytic anemia
Child terms with annotated genes: hereditary pyropoikilocytosis (1); midface hypoplasia, hearing impairment, elliptocytosis, and nephrocalcinosis (1)
Evidence codes: IEA electronic annotation

Associated genes (4):
- abts-4 (Anion exchange protein): marker via orthology, IEA based on SLC4A1 (Hsa)
- frm-1 (Moesin/ezrin/radixin homolog 1): implicated via orthology, IEA based on EPB41 (Hsa), Epb41 (Mmu) | marker via orthology, IEA based on EPB41 (Hsa)
- spc-1 (Spectrin alpha chain): implicated via orthology, IEA based on SPTA1 (Hsa)
- unc-70 (Spectrin beta chain): implicated via orthology, IEA based on SPTB (Hsa)

Further genes annotated to more specific terms (1):
R166.3
